# DNA damage response, signal transduction by p53 class mediator

Organism: Xenopus laevis
Source: Gene Ontology annotations
Aspect: biological process
Evidence codes: IEA electronic annotation; ISS sequence or structural similarity

A cascade of processes induced by the cell cycle regulator phosphoprotein p53, or an equivalent protein, in response to the detection of DNA damage.

Genes annotated directly (4):
- usp10.S (ubiquitin specific peptidase 10 S homeolog): acts upstream of or within, ISS
- chek2.L (checkpoint kinase 2 L homeolog): acts upstream of or within, IEA
- batf.L (basic leucine zipper transcription factor, ATF-like L homeolog): acts upstream of or within, ISS
- usp10.L (ubiquitin specific peptidase 10 L homeolog): acts upstream of or within, ISS

Identifier: GO:0030330
Parent terms: is a signal transduction in response to DNA damage; is a signal transduction by p53 class mediator
